Organism: Homo sapiens
Source: ChEA3 tissue library, colon
Content: genes co-expressed with the factor in samples of this tissue

Co-expressed genes (300):
ALX3, TTC36, AC018804.6, RP13-33H18.1, PTCHD3P1, BMS1P3, SMURF2P1, RAB28P5, RP11-141C7.5, RP11-690I21.3, FBP2, CTD-2547E10.6, RP11-402G3.3, RP11-119D9.4, HMGB1P35, PFN1P3, AP002884.2, RP11-551L14.8, MED28P7, DCST1, PFN1P6, AC005779.2, RP11-894J14.5, AC090958.5, SLC6A21P,
ENPP7P4, CTD-2313N18.7, RP11-553K23.2, KCNK4, RPS21P4, RP11-343C2.9, AC009120.3, RP11-23J9.6, RP11-508N22.9, RP11-369J21.13, ENPP7P7, AC213203.1, RP11-23J9.7, IFITM4P, RP11-392E22.5, PRSS51, RP3-511B24.5, PDZK1P1, HMGN2P47, RP3-465N24.5, GLUD1P6, RP11-74M13.5, XX-FW81066F1.2, RP11-885B4.2, RP11-262H14.11,
AC010642.2, ENPP7P3, ENPP7P1, NBPF5P, RP1-172N19.1, DEFB109D, CTC-295J13.3, RP5-937E21.8, GIMD1, GPR79P, RP11-157L3.6, MOXD2P, RP11-84A14.6, NUPR2, DEFB131A, RP11-50E11.2, SPINK7, AC131097.4, RP11-382B18.5, FAM25BP, OR5BK1P, BMS1P7, RP4-614O4.11, TDH, CTD-2207L17.1,
RP11-481L19.2, RP11-481L19.3, UOX, RP11-403I13.9, DASS-23B5.1, RP11-403I13.4, RP11-303G3.6, DEFB109B, FAM25A, RFPL1, RP11-15B24.3, PPP1R2P1, AC007228.8, AC130709.1, TRGV1, RP11-433C9.3, OR2A1, AC016582.2, CTXN2, SLC25A24P1, HMGN2P38, AC144568.4, PGBD4P3, OR6E1P, HMGN2P35,
RP11-204M4.2, RP11-55J15.2, RPL13P6, CEACAM20, FAM25G, PFN1P4, RP13-210D15.4, RP11-64D22.5, MRPL35P3, SPDYE18, RP13-210D15.9, CLDN34, CDRT15, AC004381.8, RP11-214K3.25, ST3GAL1P1, AP005242.1, RAB40AL, AC025263.3, OR52H2P, RP11-1223D19.1, C5orf67, CSPG4P13, RP11-100G15.12, AC010547.9,
ENPP7P2, RP11-12A20.11, RP11-1221G12.2, HSFY2, AC114737.3, HCG22, AC000095.12, ZNF705A, TEX21P, BP-2171C21.2, GRIFIN, DEFB109A, ATE1OSP, PARP4P3, MGAM2, OR8T1P, RPSAP41, AC007283.4, FAM86HP, STRIP1, PTP4A1P6, ANTXRLP1, RP11-266K4.1, MIPEPP3, SULT1A3,
RP13-512J5.1, ACOT6, OR5AH1P, ZNF839P1, PFN1P10, CYP4A26P, RP11-475I24.9, ETDB, RP11-96C23.11, NUP210P3, FAM238A, KIF28P, CR848007.2, CTC-250P20.2, RP11-727A23.8, RP11-113C12.4, CPLX3, CD99P1, CCDC192, RP11-404P21.9, RP11-474N8.9, ABCB1, SCAMP1, RP11-505K9.4, RP11-402G3.5,
GS1-259H13.13, ULK4P2, GOLGA8M, VPS11, ERLEC1P1, RP11-403P17.5, CCDC179, RP11-343C2.7, OR52V1P, CEP164P1, CTC-459F4.6, SERTM2, OR2C3, KRT89P, AC055876.1, RP11-98L12.2, AL450992.6, BMS1P2, BMS1P4, MT1CP, UBE2Q2P11, AC073135.8, CICP6, RP11-192I24.1, FAM90A2P,
UBE2L2, GPR61, RP11-586K12.13, PFN1P8, SIGLEC22P, AC073464.7, GABARAPL3, RP11-340E6.1, MRPS6P2, RP11-69H7.2, HMGN2P27, RP5-875O13.6, RP11-330M2.4, PPP1R2P2, LA16C-306E5.2, ANKRD18CP, CDIPTOSP, RP11-206L10.8, CCL27, RP11-100G15.10, FAM86FP, IMPA1P1, CALR4P, PZP2P, LINC00674,
CH17-478G19.2, ADAM20P1, RP11-440I14.4, CLEC20A, TRIM26BP, ALG1L2, GJA9, TRIM17, GS1-124K5.8, GLUD1P2, RP11-106M3.2, NIPA2P1, HNRNPA1P62, RP11-12A20.13, PLGLA, NUS1P2, LGALS9DP, RP11-248C1.3, SPTLC1P1, RBMY2EP, SMIM10L2B, RP11-141C7.2, RP11-6B6.3, NPPA, HCG9P5,
NKX2-2, RP11-741G21.1, KRT73, PGA5, MISFA, KRTAP5-2, RP11-453E17.3, RP11-123K3.4, RP11-495P10.10, ZNF512, RP11-403F21.4, DFFBP1, RP11-231C14.6, OR14A2, RP11-346J10.2, BPIFB9P, HMGB3P20, BTNL10P, LDC1P, OR7E13P, AC007875.2, FAM91A3P, RP4-777O23.3, AC092835.2, SNX18P26,
FAM187B2P, ACR, CSPG4P5, CYP4F23P, CSPG4P11, RP11-58C22.1, PRIM2, TEX12, ACKR5, SERGEF, ZNF883, RPL23AP34, LILRP2, CCDC150P1, RP4-533D7.3, COX7BP2, RPL7P42, TBC1D26, FAM27D1, AF011889.5, RP11-458D21.5, TMED11P, IDSP1, RP11-697N18.3, AC023908.1

Transcription factor: LBX2 (ladybird homeobox 2)
